Organism: Mus musculus
Source: Rat Genome Database disease ontology annotations
Evidence codes: IEP expression pattern; IMP mutant phenotype; ISO sequence orthology

Genes annotated directly (2):
- Serpine1 (serine (or cysteine) peptidase inhibitor, clade E, member 1): IEP PMID:12615902 | disease progression, IMP PMID:12615902
- Edn1 (endothelin 1): ISO PMID:12581682

Disease: anterolateral myocardial infarction
MYOCARDIAL INFARCTION in which the anterior wall of the heart is involved. Anterior wall myocardial infarction is often caused by occlusion of the left anterior descending coronary artery. It can be categorized as anteroseptal or anterolateral wall myocardial infarction.
Identifier: DOID:5845
Synonyms: acute anterior wall myocardial infarction; anterior wall myocardial infarction; anterolateral myocardial infarctions
Parent terms: is a myocardial infarction
